Organism: Drosophila melanogaster
Source: FlyBase gene groups

Members (4):
- Hsp60A (Heat shock protein 60A)
- Hsp60B (Heat shock protein 60B)
- Hsp60C (Heat shock protein 60C)
- Hsp60D (Heat shock protein 60D)

Gene group: Heat shock protein 60 chaperonins - group i (HSP60-I)
Identifier: FBgg0000502
Parent terms: subgroup of Heat shock protein 60 chaperonins (HSP60)
